Phenotype: Osteoma
Species: Homo sapiens
Database: Human Phenotype Ontology gene annotations
Description: Osteomas are bony growths found most commonly on the skull and mandible; however, they may occur in any bone of the body. Osteomas do not usually cause clinical problems and do not become malignant.
Identifier: HP:0100246
Parent terms: is a Neoplasm of the skeletal system

Genes with this phenotype in their diseases (1):
- APC (APC regulator of Wnt signaling pathway): familial adenomatous polyposis 1 (OMIM:175100, 3/31); 5q22 microdeletion syndrome (ORPHA:261584, very rare); Familial adenomatous polyposis (ORPHA:733, frequent)
